# TG(24:0/20:5(5Z,8Z,11Z,14Z,17Z)/18:4(6Z,9Z,12Z,15Z))

Organism: Homo sapiens
Source: Harmonizome dataset HMDB Metabolites of Enzymes
Set type: metabolite
Association: protein-metabolite associations by manual literature curation
Measurement: association by literature curation

Genes (34):
LIPA APOA1 MGLL CD36 APOE DGAT2 PNLIPRP1 PNPLA4 PLB1 CPT2 LIPE PNLIP PNLIPRP2 LPL CETP PNPLA3 APOA4 APOB CPT1B APOA5 LIPG SLC27A1 MTTP MOGAT2 APOC3
LIPF CEL CES1 LIPC MOGAT3 P4HB CPT1A DGAT1 MOGAT1

Link: http://www.hmdb.ca/metabolites/HMDB47647
